# PHOX2B (paired like homeobox 2B)

Organism: Homo sapiens
Source: ChEA3 tissue library, lung
Content: genes co-expressed with the factor in samples of this tissue

Co-expressed genes (300):
NEUROG1, PDC, NPS, DCT, IMPG2, ATOH7, TLX2, ASS1P11, MYH6, RBP3, NEFM, OTX2, PLPPR5, UBTFL2, INSM2, AMER2, AGL, RP11-846F4.14, MAB21L1, RTN1, RXRG, BARHL2, ARHGAP36, EPHA8, RNASEH1P1,
POU3F4, PLA2G12B, CTD-2012B7.1, NSG2, GNB3, CAMKV, CDHR1, MAGEA11, CACNG5, RP11-366M4.14, SYP, RHBDL3, AC096949.1, DNMT3L, HPCA, CCDC144NL, UBTFL1, UBTFL7, CABP2, MMD2, DACH2, PAGE1, SLC38A5, ATP1A3, CCDC177,
SLC35F4, NEFH, CBLN1, OTOP3, CELF3, EGFLAM, GUCY2D, AC254952.1, CITED1, ELSPBP1, OIT3, GAGE12C, GAGE12D, ESRRG, RP11-261B23.1, CCT7P2, VAT1L, TULP1, AC243790.1, NTN3, CNTFR, AIPL1, TAFA4, GPR62, GAP43,
GJA10, NEFL, IGSF11, PYY, ISL2, SALL1, BLMH, RBFOX1, MYC, DQX1, NALF2, NUDT11, EFS, CCDC92B, CHRND, IPO7P1, UBTFL6, ARR3, BEND4, LHX4, SYN2, NEPNP, WASF3, RPSAP53, SLC22A8,
RP11-344E13.1, CACNA1F, SNRPEP6, RGS9BP, RD3, CPLX1, HTR6, EYA2, RNASEH1P2, SLC6A15, ADCYAP1R1, TAL2, SCRT1, LOC102724560, KIRREL2, DISP3, PCARE, SSBP3, CADPS, CKMT1B, XPO4, C1QTNF4, DLG4, PELI2, DDN,
LRFN1, HRH3, RNGTTP1, CDH22, SCG3, GABRQ, NXNL1, DAB1, IGSF21, LRFN2, RPSAP22, NPAS1, SLIT1, UGT3A2, PCBP4, STMN1, FBXO10, PHYHIPL, PHF21B, CHAT, PABPN1, KRT18P6, GAGE12H, SMAD9, GDF1,
SPSB4, ZBTB12, ENO1P4, ELOVL2, PDHA1, RRP1B, CHERP, KCNC1, CYP4F27P, SCML2, IGF2BP1, ARHGEF6, HNRNPA1P69, CERS1, EFNB3, STMN2, TUBB, KDM1A, ZDHHC22, KIAA1755, KCNH4, GRIK3, NAA30, AC024937.4, ANKRD13B,
CHRNA1, INHBC, KLHDC8A, HCRTR2, BEX1, COQ8A, CKMT1A, DACH1, FAM78B, XPO5, KLHL23, TMEM132E, FANCD2P2, UBE2SP2, MAGEA12, HSP90AB1, FASTKD1, HNRNPA1, ELAVL4, GNGT1, GUSBP8, SLC26A10P, MEIOB, CRB2, UNC5B,
PARP1, NCBP2, NME1-NME2, PLD6, CHN2, CH507-9B2.5, CDK8, EEF2K, GLRA1, KCNK12, NEFHP1, AMER1, ADCY1, CENPV, CHRFAM7A, ARMC6, GPSM2, OR4F2P, BSN, CRHR1, SRL, DLL3, RAC1P1, NXPH4, LMO1,
ZNF804A, RP11-746P2.3, E2F3, MED25, RGS7, RP11-22B23.2, C1QL3, CHD7, PEX5L, CRMP1, EXOC5, ZAR1, VN1R76P, PHB1P4, SYT2, MAST1, FIGN, PARP1P1, NASP, PPM1E, PTBP2, HOXC4, RP11-107P7.1, PRAME, KIAA1614,
NRG2, DRD2, RCOR2, CYP1B1, WFIKKN2, AP5M1, NKX2-4, RPS10-NUDT3, NELL2, UNC13A, RP13-1032I1.10, RP11-234B24.6, NSG1, INA, CACNA1B, TSPYL5, HMGN2, SMARCD1, HPDL, PACSIN1, POLA1, RP4-735N21.1, RXFP3, RSL24D1P3, URB2,
TMEM198, FMO8P, ASIP, CHRNB2, TSPAN9, TCF15, RP11-312J18.7, PPEF1, FOXG1, MDC1, GSE1, TUB, HNRNPA1P28, SCAMP5, DCC, MCC, ADGRG7, VXN, HOXA13, DLGAP3, CNTNAP2, WASF1, FH, RPL36AP15, PALMD
